Organism: Homo sapiens
Source: miEAA, GO Annotations indirect mature

microRNAs (50):
hsa-miR-4795-5p hsa-miR-519d-3p hsa-miR-3616-5p hsa-miR-766-5p hsa-miR-374b-3p hsa-miR-106b-5p hsa-miR-3973 hsa-miR-520g-3p hsa-miR-4775 hsa-miR-590-5p hsa-miR-3664-3p hsa-miR-510-5p hsa-miR-32-5p hsa-miR-217-5p hsa-miR-93-5p hsa-miR-33a-3p hsa-miR-92b-3p hsa-miR-21-5p hsa-miR-6735-3p hsa-miR-15b-5p hsa-miR-195-5p hsa-miR-503-5p hsa-miR-644a hsa-miR-16-5p hsa-miR-497-5p
hsa-miR-376a-3p hsa-miR-25-3p hsa-miR-544a hsa-miR-4433a-3p hsa-miR-4768-3p hsa-miR-424-5p hsa-miR-185-5p hsa-miR-103a-3p hsa-miR-573 hsa-miR-98-5p hsa-miR-646 hsa-miR-595 hsa-miR-100-5p hsa-miR-15a-5p hsa-miR-26b-5p hsa-miR-1244 hsa-miR-545-3p hsa-miR-663b hsa-miR-20a-5p hsa-miR-4524b-5p hsa-miR-92a-3p hsa-miR-4524a-5p hsa-miR-216a-5p hsa-miR-7108-5p hsa-miR-6838-5p

microRNA set: negative regulation of T-helper 17 type immune response (GO:2000317)
